Cell type: Epithelial cells, Breast
Species: Homo sapiens
Database: singleCellBase
Papers: A pooled single-cell genetic screen identifies regulatory checkpoints in the continuum of the epithelial-to-mesenchymal transition | Stromal cell diversity associated with immune evasion in Human triple-negative breast cancer
Tissue: Breast

Markers, PMID 31477929 (3):
- CDH1 (cadherin 1)
- DSP (desmoplakin)
- CRB3 (crumbs cell polarity complex component 3)

Markers, PMID 32790115 (1):
EPCAM
